Organism: Homo sapiens
Source: Enrichr library MAGMA Drugs and Diseases
Set type: genes mapped to variants associated with a trait
Resource: https://github.com/nybell/drugsets/tree/main/DATA/GENESETS

Genes (9):
CYP1A2, CYP2C19, CYP2C9, CYP2D6, CYP3A4, MAPT, RYR1, RYR2, RYR3

Gene list: Malignant Hyperthermia MH
